Gene list: palmatine
Species: Homo sapiens
Database: Harmonizome dataset CTD Gene-Chemical Interactions
Description: A berberine alkaloid that has formula C21H22NO4. (Chemical Entities of Biological Interest Ontology, CHEBI_16096)
Link: http://ctdbase.org/detail.go?type=chem&acc=C005413
Set type: chemical
Association: gene-chemical associations by manual literature curation
Measurement: association by literature curation

Genes (9):
- CCL2 (C-C motif chemokine ligand 2)
- CCL3 (C-C motif chemokine ligand 3)
- CCL4 (C-C motif chemokine ligand 4)
- CCL5 (C-C motif chemokine ligand 5)
- CXCL8 (C-X-C motif chemokine ligand 8)
- H2AX (H2A.X variant histone)
- IL6R (interleukin 6 receptor)
- TOP1 (DNA topoisomerase I)
- VEGFA (vascular endothelial growth factor A)
